# phosphate-containing compound metabolic process

Organism: Gallus gallus
Source: Gene Ontology annotations
Aspect: biological process
Evidence codes: IBA biological aspect of ancestor; IEA electronic annotation

The chemical reactions and pathways involving the phosphate group, the anion or salt of any phosphoric acid.

Genes annotated directly (2):
- PPA1 (inorganic pyrophosphatase 1): involved in, IEA; IBA
- PPA2 (inorganic pyrophosphatase 2): involved in, IEA; IBA

Genes annotated directly: involved in, IEA (4):
ENPP1, ENPP3, EPM2A, LHPP

Further genes annotated to more specific terms (86):
A0A8V0YSP1, AFAP1, ATVR1, BPNT1, CSNK1A1, CSNK1E, DGKA, DGKD, DGKE, DGKG, DGKI, DGKQ, DGKZ, DUSP29, DUSP4, DYRK2, EPHA7, EPHB1, EPHB2, EPHX2, FIG4, FUK, FYN, GALK1, GALK2,
GNPTAB, GNPTG, HIPK2, IMPA1, IMPA2, IMPAD1, INPP1, INPP5A, INPP5B, INPP5D, INPP5E, INPP5F, INPP5J, INPP5K, INPPL1A, INPPL1B, JAK2, LIMK1, LIMK2, MOS, MTMR1, MTMR2, MTMR3, MTMR4, MTMR6,
MTMR7, MTMR8, MTMR9LP, NTRK1, NTRK2, OCRL, PCK1, PIP4P1, PLPP1, PLPP2, PLPP4, PLPP5, PLPPR1, PLPPR3, PLPPR4, PLPPR5, POMK, PTEN, PTK2, PTPN1, PTPN22, PTPRS, RBKS, ROS1, SGPP2,
SIK1, STK10, STK11, SYK, SYNJ1, SYNJ2, TGFB2, TGFBR2, TMEM55A, TOLLIP, ULK3

Identifier: GO:0006796
Synonyms: phosphate metabolism
Parent terms: is a metabolic process
Child terms with annotated genes: phosphorylation (41); dephosphorylation (46)
